P granule
Homo sapiens, Harmonizome dataset GO Cellular Component Annotations 2023

A small cytoplasmic, non-membranous RNA/protein complex aggregates in the primordial germ cells of many higher eukaryotes. (Gene Ontology, GO_0043186)

Link: http://amigo.geneontology.org/amigo/term/GO:0043186
Set type: cellular component
Association: gene-cellular component associations from curated gene annotations
Measurement: association by literature curation

Genes (25):
- TDRKH (tudor and KH domain containing)
- DDX3X (DEAD-box helicase 3 X-linked)
- PIWIL2 (piwi like RNA-mediated gene silencing 2)
- MAEL (maelstrom spermatogenic transposon silencer)
- DDX3Y (DEAD-box helicase 3 Y-linked)
- HELZ (helicase with zinc finger)
- ASZ1 (ankyrin repeat, SAM and basic leucine zipper domain containing 1)
- PIWIL1 (piwi like RNA-mediated gene silencing 1)
- PIWIL4 (piwi like RNA-mediated gene silencing 4)
- HELZ2 (helicase with zinc finger 2)
- TDRD9 (tudor domain containing 9)
- MOV10 (Mov10 RNA helicase)
- TDRD5 (tudor domain containing 5)
- SNRPGP15 (small nuclear ribonucleoprotein polypeptide G pseudogene 15)
- PIWIL3 (piwi like RNA-mediated gene silencing 3)
- HENMT1 (HEN methyltransferase 1)
- MOV10L1 (Mov10 like RNA helicase 1)
- ANKRD34B (ankyrin repeat domain 34B)
- ANKRD34C (ankyrin repeat domain 34C)
- TDRD1 (tudor domain containing 1)
- EXD1 (exonuclease 3'-5' domain containing 1)
- CARHSP1 (calcium regulated heat stable protein 1)
- DDX4 (DEAD-box helicase 4)
- ANKRD34A (ankyrin repeat domain 34A)
- SNRPG (small nuclear ribonucleoprotein polypeptide G)
